Organism: Caenorhabditis elegans
Source: WormEnrichr library GO Biological Process 2018
Set type: genes annotated to a Gene Ontology biological process

Genes (29):
- aipl-1 (Anaphase-promoting complex subunit 4-like WD40 domain-containing protein)
- chn-1 (E3 ubiquitin-protein ligase CHIP)
- cul-3 (Cullin family profile domain-containing protein;Cullin neddylation domain-containing protein;Cullin-3)
- dyb-1 (Dystrobrevin-1)
- dyc-1 (Dystrophin-like protein 1)
- dys-1 (Dystrophin;Dystrophin-1)
- mei-1 (Meiotic spindle formation protein mei-1)
- mel-26 (Protein maternal effect lethal 26;Protein roadkill)
- mup-2 (Troponin T)
- pat-4 (Integrin-linked protein kinase homolog pat-4)
- pfn-2 (Profilin-2)
- pfn-3 (Profilin-3)
- slo-1 (BK channel;Calcium-activated potassium channel slo-1)
- stn-1 (Syntrophin-1)
- tmd-2 (Tropomodulin)
- tnt-2 (Troponin T)
- tnt-3 (TropoNin T;Troponin T)
- tnt-4 (Troponin T, skeletal muscle)
- unc-22 (Twitchin;non-specific serine/threonine protein kinase)
- unc-27 (Troponin I 2)
- unc-45 (UNC-45/Cro1/She4 central domain-containing protein)
- unc-52 (Basement membrane proteoglycan;Basement membrane-specific heparan sulfate proteoglycan core protein;Ig-like domain-containing protein)
- unc-60 (Actin-depolymerizing factor 2)
- unc-78 (Actin-interacting protein 1)
- unc-82 (Protein kinase domain-containing protein)
- unc-89 (Muscle M-line assembly protein unc-89)
- unc-94 (Tropomodulin)
- unc-96 (CRE-UNC-96 protein)
- unc-98 (Zinc finger protein unc-98)

Gene set: myofibril assembly (GO:0030239)
